Compound: PHA-767491
Species: Homo sapiens
Database: DSigDB
Evidence: kinase inhibitor profiling, LINCS panel

Targets (101):
- CIT (citron rho-interacting serine/threonine kinase): 0.1% of control activity at 10uM
- MAPKAPK5 (MAPK activated protein kinase 5): 12.0% of control activity at 10uM
- PIM2 (Pim-2 proto-oncogene, serine/threonine kinase): 10.0% of control activity at 10uM
- CSNK2A1 (casein kinase 2 alpha 1): 3.0% of control activity at 10uM
- BMPR1B (bone morphogenetic protein receptor type 1B): 0.2% of control activity at 10uM
- CSNK1A1L (casein kinase 1 alpha 1 like): 0.7% of control activity at 10uM
- CSNK2A2 (casein kinase 2 alpha 2): 1.8% of control activity at 10uM
- SGK1 (serum/glucocorticoid regulated kinase 1): 13.0% of control activity at 10uM
- CDK7 (cyclin dependent kinase 7): 1.7% of control activity at 10uM
- FLT3 (fms related receptor tyrosine kinase 3): 12.0% of control activity at 10uM
- RIPK4 (receptor interacting serine/threonine kinase 4): 3.7% of control activity at 10uM
- MET (MET proto-oncogene, receptor tyrosine kinase): 7.8% of control activity at 10uM
- BUB1 (BUB1 mitotic checkpoint serine/threonine kinase): 12.0% of control activity at 10uM
- MYLK (myosin light chain kinase): 2.6% of control activity at 10uM
- CLK3 (CDC like kinase 3): 1.2% of control activity at 10uM
- MAPK15 (mitogen-activated protein kinase 15): 0.1% of control activity at 10uM
- PKN2 (protein kinase N2): 3.6% of control activity at 10uM
- CAMK2B (calcium/calmodulin dependent protein kinase II beta): 10.0% of control activity at 10uM
- TNIK (TRAF2 and NCK interacting kinase): 15.0% of control activity at 10uM
- CHEK2 (checkpoint kinase 2): 14.0% of control activity at 10uM
- PRKD2 (protein kinase D2): 3.4% of control activity at 10uM
- PRKCH (protein kinase C eta): 6.4% of control activity at 10uM
- DYRK2 (dual specificity tyrosine phosphorylation regulated kinase 2): 2.0% of control activity at 10uM
- ACVR2A (activin A receptor type 2A): 3.4% of control activity at 10uM
- CDK13 (cyclin dependent kinase 13): 3.1% of control activity at 10uM
- CSNK1G3 (casein kinase 1 gamma 3): 0.4% of control activity at 10uM
- ABL1 (ABL proto-oncogene 1, non-receptor tyrosine kinase): 15.0% of control activity at 10uM
- ACVR2B (activin A receptor type 2B): 6.0% of control activity at 10uM
- CAMKK2 (calcium/calmodulin dependent protein kinase kinase 2): 12.0% of control activity at 10uM
- TAOK1 (TAO kinase 1): 0.8% of control activity at 10uM
- CDK4 (cyclin dependent kinase 4): 7.2% of control activity at 10uM; 12.0% of control activity at 10uM
- HIPK4 (homeodomain interacting protein kinase 4): 2.3% of control activity at 10uM
- STK38 (serine/threonine kinase 38): 13.0% of control activity at 10uM
- CLK4 (CDC like kinase 4): 0.4% of control activity at 10uM
- ROCK2 (Rho associated coiled-coil containing protein kinase 2): 0.5% of control activity at 10uM
- CHUK (component of inhibitor of nuclear factor kappa B kinase complex): 0.0% of control activity at 10uM
- MAP3K19 (mitogen-activated protein kinase kinase kinase 19): 0.0% of control activity at 10uM
- ROCK1 (Rho associated coiled-coil containing protein kinase 1): 0.3% of control activity at 10uM
- IKBKB (inhibitor of nuclear factor kappa B kinase subunit beta): 8.6% of control activity at 10uM
- STK35 (serine/threonine kinase 35): 5.0% of control activity at 10uM
- CSNK1D (casein kinase 1 delta): 0.5% of control activity at 10uM
- HASPIN (histone H3 associated protein kinase): 0.6% of control activity at 10uM
- TAOK3 (TAO kinase 3): 1.0% of control activity at 10uM
- IRAK1 (interleukin 1 receptor associated kinase 1): 0.1% of control activity at 10uM
- PRKCE (protein kinase C epsilon): 0.0% of control activity at 10uM
- CSNK1G1 (casein kinase 1 gamma 1): 5.9% of control activity at 10uM
- PRKX (protein kinase cAMP-dependent X-linked catalytic subunit): 12.0% of control activity at 10uM
- CDK19 (cyclin dependent kinase 19): 12.0% of control activity at 10uM
- TAOK2 (TAO kinase 2): 5.0% of control activity at 10uM
- PHKG2 (phosphorylase kinase catalytic subunit gamma 2): 14.0% of control activity at 10uM
- CLK1 (CDC like kinase 1): 0.1% of control activity at 10uM
- CSNK1A1 (casein kinase 1 alpha 1): 1.8% of control activity at 10uM
- CLK2 (CDC like kinase 2): 0.5% of control activity at 10uM
- HIPK3 (homeodomain interacting protein kinase 3): 2.8% of control activity at 10uM
- PLK1 (polo like kinase 1): 1.4% of control activity at 10uM
- DYRK1B (dual specificity tyrosine phosphorylation regulated kinase 1B): 0.5% of control activity at 10uM
- DAPK3 (death associated protein kinase 3): 1.7% of control activity at 10uM
- TYK2 (tyrosine kinase 2): 8.4% of control activity at 10uM; 0.9% of control activity at 10uM
- CSNK1E (casein kinase 1 epsilon): 0.1% of control activity at 10uM
- PRKG1 (protein kinase cGMP-dependent 1): 2.2% of control activity at 10uM
- PLK3 (polo like kinase 3): 8.8% of control activity at 10uM
- HIPK2 (homeodomain interacting protein kinase 2): 3.7% of control activity at 10uM
- STK33 (serine/threonine kinase 33): 6.6% of control activity at 10uM
- MUSK (muscle associated receptor tyrosine kinase): 7.6% of control activity at 10uM
- PRKACA (protein kinase cAMP-activated catalytic subunit alpha): 13.0% of control activity at 10uM
- DYRK1A (dual specificity tyrosine phosphorylation regulated kinase 1A): 0.1% of control activity at 10uM
- PRKCD (protein kinase C delta): 4.4% of control activity at 10uM
- JAK3 (Janus kinase 3): 0.0% of control activity at 10uM
- BMPR2 (bone morphogenetic protein receptor type 2): 0.9% of control activity at 10uM
- CDK9 (cyclin dependent kinase 9): 0.5% of control activity at 10uM
- MKNK2 (MAPK interacting serine/threonine kinase 2): 12.0% of control activity at 10uM
- AAK1 (AP2 associated kinase 1): 3.2% of control activity at 10uM
- MAPKAPK2 (MAPK activated protein kinase 2): 0.0% of control activity at 10uM
- GSK3A (glycogen synthase kinase 3 alpha): 0.0% of control activity at 10uM
- JAK2 (Janus kinase 2): 0.0% of control activity at 10uM
- NUAK2 (NUAK family kinase 2): 4.6% of control activity at 10uM
- BMP2K (BMP2 inducible kinase): 12.0% of control activity at 10uM
- DAPK1 (death associated protein kinase 1): 1.4% of control activity at 10uM
- RPS6KA5 (ribosomal protein S6 kinase A5): 7.9% of control activity at 10uM
- ULK2 (unc-51 like autophagy activating kinase 2): 6.4% of control activity at 10uM
- HIPK1 (homeodomain interacting protein kinase 1): 0.9% of control activity at 10uM
- PRKG2 (protein kinase cGMP-dependent 2): 2.4% of control activity at 10uM
- MINK1 (misshapen like kinase 1): 8.8% of control activity at 10uM
- PKN1 (protein kinase N1): 5.0% of control activity at 10uM
- CSNK1G2 (casein kinase 1 gamma 2): 0.8% of control activity at 10uM
- GSK3B (glycogen synthase kinase 3 beta): 0.6% of control activity at 10uM
- CDK8 (cyclin dependent kinase 8): 7.8% of control activity at 10uM
- LATS2 (large tumor suppressor kinase 2): 8.0% of control activity at 10uM
- PRKD3 (protein kinase D3): 12.0% of control activity at 10uM
- DAPK2 (death associated protein kinase 2): 2.2% of control activity at 10uM
- MAP3K5 (mitogen-activated protein kinase kinase kinase 5): 7.6% of control activity at 10uM
- DCLK3 (doublecortin like kinase 3): 0.7% of control activity at 10uM
- CDKL5 (cyclin dependent kinase like 5): 4.5% of control activity at 10uM
- MAP4K2 (mitogen-activated protein kinase kinase kinase kinase 2): 4.2% of control activity at 10uM
- PRKCQ (protein kinase C theta): 5.8% of control activity at 10uM
- RPS6KA4 (ribosomal protein S6 kinase A4): 0.2% of control activity at 10uM
- STK17A (serine/threonine kinase 17a): 0.3% of control activity at 10uM
- PRKD1 (protein kinase D1): 2.4% of control activity at 10uM
- RPS6KA2 (ribosomal protein S6 kinase A2): 15.0% of control activity at 10uM
- TGFBR2 (transforming growth factor beta receptor 2): 9.4% of control activity at 10uM
- PIM3 (Pim-3 proto-oncogene, serine/threonine kinase): 13.0% of control activity at 10uM
